ARHGAP22 (Homo sapiens): relations recorded in curated interaction databases

ARHGAP22 interacts with AGAP3 (IntAct/BioGRID) [PMID 28514442, 33961781]; ANK3 (IntAct/BioGRID) [PMID 28514442, 33961781]; ARMC8 (IntAct/BioGRID) [PMID 28514442]; ARRB2 (BioGRID) [PMID 33961781]; ATF1 (IntAct/BioGRID) [PMID 28514442, 33961781]; ATF2 (IntAct/BioGRID) [PMID 28514442]; CACNA1A (IntAct/BioGRID) [PMID 21078624]; CALU (IntAct/BioGRID) [PMID 32203420]; CCDC86 (BioGRID) [PMID 32203420]; CCNDBP1 (IntAct/BioGRID) [PMID 25416956]; CDC42 (BioGRID) [PMID 32203420]; CFTR (IntAct) [PMID 36012204]; CIC (BioGRID) [PMID 29844126]; CIRBP (IntAct/BioGRID) [PMID 32203420]; COL10A1 (BioGRID) [PMID 33961781]; CREB1 (IntAct/BioGRID) [PMID 28514442, 33961781]; CSNK1A1 (IntAct/BioGRID) [PMID 28514442, 32707033, 33961781]; CSNK1D (IntAct/BioGRID) [PMID 32707033, 33961781]; CSNK1E (IntAct/BioGRID) [PMID 28514442, 33961781]; CSTF2 (IntAct/BioGRID) [PMID 32203420]; DAXX (IntAct/BioGRID) [PMID 28514442, 33961781]; DEF6 (IntAct/BioGRID) [PMID 32296183]; DOCK11 (IntAct/BioGRID) [PMID 28514442, 33961781]; DPY30 (IntAct/BioGRID) [PMID 32203420]; ERI3 (IntAct/BioGRID) [PMID 28514442].
ARHGAP22 interacts with FGD3 (IntAct/BioGRID) [PMID 32203420]; FXR1 (IntAct/BioGRID) [PMID 21653829]; GAR1 (BioGRID) [PMID 32203420]; IBA57 (IntAct/BioGRID) [PMID 28514442, 33961781]; IL1RAPL1 (BioGRID) [PMID 21926414]; JUN (IntAct/BioGRID) [PMID 28514442, 33961781]; JUND (IntAct/BioGRID) [PMID 28514442]; KDM6A (BioGRID) [PMID 28514442, 33961781]; KPNA2 (BioGRID) [PMID 32203420]; MAEA (BioGRID) [PMID 33961781]; MECP2 (IntAct/BioGRID) [PMID 32203420]; NUP62 (BioGRID) [PMID 33961781]; PABPN1 (IntAct/BioGRID) [PMID 32203420]; PDCD2L (IntAct/BioGRID) [PMID 28514442, 33961781]; PIP4K2A (IntAct/BioGRID) [PMID 28514442, 33961781]; PIP4K2B (IntAct/BioGRID) [PMID 28514442, 33961781]; PIP4K2C (IntAct/BioGRID) [PMID 28514442, 33961781]; PIP5K1A (IntAct/BioGRID) [PMID 28514442, 33961781]; PLCD3 (IntAct/BioGRID) [PMID 28514442, 33961781]; PLD1 (BioGRID) [PMID 35007762]; PPP3CC (IntAct/BioGRID) [PMID 28514442, 33961781]; PPP3R1 (IntAct/BioGRID) [PMID 28514442, 33961781]; PPP6C (IntAct/BioGRID) [PMID 32203420]; PSPC1 (BioGRID) [PMID 32203420]; RAC1 (BioGRID) [PMID 32203420].
ARHGAP22 interacts with RAE1 (IntAct/BioGRID) [PMID 28514442, 33961781]; RBM6 (BioGRID) [PMID 32203420]; RCN1 (IntAct/BioGRID) [PMID 32203420]; RHOA (BioGRID) [PMID 32203420]; RIGI (BioGRID) [PMID 32513696]; RPS29 (BioGRID) [PMID 32203420]; SEC16A (IntAct/BioGRID) [PMID 32203420]; SIRT6 (IntAct/BioGRID) [PMID 28514442, 33961781]; SRBD1 (IntAct/BioGRID) [PMID 28514442, 33961781]; SSBP2 (IntAct/BioGRID) [PMID 28514442, 33961781]; TFCP2 (IntAct/BioGRID) [PMID 28514442]; TIMM50 (BioGRID) [PMID 32203420]; TRIM27 (IntAct/BioGRID) [PMID 32203420]; TRIM37 (BioGRID) [PMID 32908313].